Organism: Homo sapiens
Source: Harmonizome dataset GO Biological Process Annotations 2025
Set type: biological process
Association: gene-biological process associations from curated gene annotations
Measurement: association by literature curation

Genes (96):
- ADAM8 (ADAM metallopeptidase domain 8)
- AKIRIN2 (akirin 2)
- AKR1C1 (aldo-keto reductase family 1 member C1)
- B2M (beta-2-microglobulin)
- C8A (complement C8 alpha chain)
- C8B (complement C8 beta chain)
- C8G (complement C8 gamma chain)
- CCL5 (C-C motif chemokine ligand 5)
- CCR7 (C-C motif chemokine receptor 7)
- CD177 (CD177 molecule)
- CD1D (CD1d molecule)
- CD226 (CD226 molecule)
- CD46 (CD46 molecule)
- CD74 (CD74 molecule)
- CD81 (CD81 molecule)
- CFP (complement factor properdin)
- CPT1A (carnitine palmitoyltransferase 1A)
- CXCL10 (C-X-C motif chemokine ligand 10)
- DDRGK1 (DDRGK domain containing 1)
- DHX9 (DExH-box helicase 9)
- EIF2AK4 (eukaryotic translation initiation factor 2 alpha kinase 4)
- EREG (epiregulin)
- F2RL1 (F2R like trypsin receptor 1)
- FADD (Fas associated via death domain)
- FCGR2B (Fc gamma receptor IIb)
- FPR2 (formyl peptide receptor 2)
- GBP5 (guanylate binding protein 5)
- GPR151 (G protein-coupled receptor 151)
- GSDME (gasdermin E)
- HLA-DMA (major histocompatibility complex, class II, DM alpha)
- HLA-DMB (major histocompatibility complex, class II, DM beta)
- HLA-DOA (major histocompatibility complex, class II, DO alpha)
- HLA-DOB (major histocompatibility complex, class II, DO beta)
- HLA-DPA1 (major histocompatibility complex, class II, DP alpha 1)
- HLA-DQA1 (major histocompatibility complex, class II, DQ alpha 1)
- HLA-DQA2 (major histocompatibility complex, class II, DQ alpha 2)
- HLA-DQB2 (major histocompatibility complex, class II, DQ beta 2)
- HLA-DRA (major histocompatibility complex, class II, DR alpha)
- HLA-DRB1 (major histocompatibility complex, class II, DR beta 1)
- HLA-DRB3 (major histocompatibility complex, class II, DR beta 3)
- HLA-DRB4 (major histocompatibility complex, class II, DR beta 4)
- HLA-DRB5 (major histocompatibility complex, class II, DR beta 5)
- IFI35 (interferon induced protein 35)
- IFNB1 (interferon beta 1)
- IFNG (interferon gamma)
- IFNK (interferon kappa)
- IFNL1 (interferon lambda 1)
- IL10 (interleukin 10)
- IL12B (interleukin 12B)
- IL12RB1 (interleukin 12 receptor subunit beta 1)
- IL15 (interleukin 15)
- IL2 (interleukin 2)
- IL23A (interleukin 23 subunit alpha)
- IL23R (interleukin 23 receptor)
- IL6ST (interleukin 6 cytokine family signal transducer)
- ITGAM (integrin subunit alpha M)
- ITGB2 (integrin subunit beta 2)
- KARS1 (lysyl-tRNA synthetase 1)
- KAT5 (lysine acetyltransferase 5)
- LGALS9 (galectin 9)
- LILRB1 (leukocyte immunoglobulin like receptor B1)
- NLRP3 (NLR family pyrin domain containing 3)
- NMI (N-myc and STAT interactor)
- NOD2 (nucleotide binding oligomerization domain containing 2)
- PCK1 (phosphoenolpyruvate carboxykinase 1)
- PLA2G1B (phospholipase A2 group IB)
- PLSCR1 (phospholipid scramblase 1)
- POLR3B (RNA polymerase III subunit B)
- POLR3C (RNA polymerase III subunit C)
- POLR3D (RNA polymerase III subunit D)
- POLR3F (RNA polymerase III subunit F)
- POLR3G (RNA polymerase III subunit G)
- PSMA7 (proteasome 20S subunit alpha 7)
- PTPRC (protein tyrosine phosphatase receptor type C)
- PTPRJ (protein tyrosine phosphatase receptor type J)
- PYCARD (PYD and CARD domain containing)
- RIOK3 (RIO kinase 3)
- RNF185 (ring finger protein 185)
- RSAD2 (radical S-adenosyl methionine domain containing 2)
- SASH3 (SAM and SH3 domain containing 3)
- SH2D1B (SH2 domain containing 1B)
- SIRT1 (sirtuin 1)
- SKAP1 (src kinase associated phosphoprotein 1)
- SLC15A4 (solute carrier family 15 member 4)
- SLC48A1 (solute carrier family 48 member 1)
- SPHK2 (sphingosine kinase 2)
- STX4 (syntaxin 4)
- TASL (TLR adaptor interacting with endolysosomal SLC15A4)
- TGFB2 (transforming growth factor beta 2)
- TLR8 (toll like receptor 8)
- TNFSF4 (TNF superfamily member 4)
- TRIM56 (tripartite motif containing 56)
- XBP1 (X-box binding protein 1)
- ZDHHC4 (zDHHC palmitoyltransferase 4)
- ZP3 (zona pellucida glycoprotein 3)
- ZP4 (zona pellucida glycoprotein 4)

Gene list: positive regulation of immune response
Any process that activates or increases the frequency, rate or extent of the immune response, the immunological reaction of an organism to an immunogenic stimulus. (Gene Ontology, GO_0050778)
Link: http://amigo.geneontology.org/amigo/term/GO:0050778
